hair cortex
Mus musculus, Alliance of Genome Resources curated wild-type expression

Identifier: EMAPA:35387
Parent terms: part of hair
Aspect: anatomical structure

Genes expressed here (5):
- Krt33b (keratin 33B): (TS28, RNA in situ) PMID:10559501
- Ctnnb1 (catenin beta 1): (TS28, immunohistochemistry) PMID:11731231
- Krt31 (keratin 31): (TS28, immunohistochemistry) PMID:19470461; (TS28, RNA in situ) PMID:10559501
- Krtap11-1 (keratin associated protein 11-1): (TS28, RNA in situ) PMID:7513738
- Foxn1 (forkhead box N1): (TS28, RNA in situ) PMID:10559501
